# Cholesterol biosynthesis

Organism: Homo sapiens
Source: Harmonizome dataset PANTHER Pathways
Set type: pathway
Association: protein-pathway associations from curated pathways
Measurement: association by literature curation

The chemical reactions and pathways resulting in the formation of cholesterol, cholest-5-en-3 beta-ol, the principal sterol of vertebrates and the precursor of many steroids, including bile acids and steroid hormones. (Gene Ontology, GO_0006695)

Genes (11):
HMGCR, LSS, MVK, SQLE, MVD, PMVK, FDPS, FDFT1, IDI2, GGPS1, HMGCS1

Link: http://www.pantherdb.org/pathway/pathDetail.do?clsAccession=P00014
